TGIF1 (TGFB induced factor homeobox 1)
Homo sapiens, ChEA3 tissue library, breast

Content: genes co-expressed with the factor in samples of this tissue

Co-expressed genes (300):
SCG5, LYPD6B, FAM3B, RP5-905H7.10, LYPLA2P3, SLC9B1P3, CTD-2108O9.4, ADAD1P2, EEF1GP3, CTAGE16P, OR6K5P, CTD-2342I9.1, MTND3P2, RP11-592H6.3, ANKK1, RPL12P14, AC114755.3, FAM90A16, OR2J1, CHST13, AC073135.8, CICP6, SIGLEC31P, RP11-403I13.10, RP11-155N3.4,
UBTFL7, EZR, RP1-172N19.1, AC011998.2, RP1-249C1.1, ZNF402P, IGKV1OR2-11, IGKV1OR2-9, SLC5A10, AC004129.7, RP11-222O23.1, RP5-1046G13.2, UGT1A11P, CICP20, RP11-513D4.1, IMP3P2, AC018442.1, RP11-307N16.7, GMCL2, CYCSP23, AC096582.8, AC062022.1, AC009238.6, SEPTIN14P19, KCNB2,
RPSAP67, SLC20A1P2, RP11-70K10.2, RP13-77O11.11, PHB1P20, OR1E2, RP3-344J20.3, AC092718.1, AP000867.14, CICP24, FABP5P6, CSDC2, FXYD6P3, BMP10, RP11-758M4.3, CICP1, RP11-81M19.3, SLC17A6, IGLVV-66, B3GALNT1P1, SF3A3P2, HSH2D, RP5-859I17.3, OR4R1P, NDUFB4P9,
EXD3, RP11-505K1.1, RP6-149D17.1, RP11-156F23.2, MRPS16P1, OR4D10, CLBA1, RP1-263J7.2, OR7E29P, FAM166AP6, GS1-541M1.2, TIMM9P3, RP11-185H22.1, CUX2P1, RPL35AP32, TRPC6P1, OR2L9P, RP11-790J24.2, RP6-166C19.22, RP11-402L1.12, RP11-510P12.1, SRGNP1, CTBP2P7, OR4R2P, WBP2P1,
NBPF7P, CDH15, IGLV3-2, MTHFD2P5, ADH5P2, PRAMEF35P, SRPK2P1, HES5, IGLVIV-66-1, AMHR2, RP11-529A4.7, SSX8P, CTB-23I7.3, AC006390.4, PHB1P7, AC005741.2, ATXN3L, CDC50CP, RP4-555N2.4, AC103563.2, OR10Q1, TPTE2P6, KLHL17, CTD-2022H16.1, RP1-321E8.4,
RP3-382I10.3, INSL3, FABP5P1, CR769776.3, RP11-231E6.3, RP11-265D19.8, PDCL2, HOMER2P2, HCG9P5, DTNBP1, ODF4, CTD-2290C23.2, RAB28P1, CLDN34, RP11-399F4.1, RP11-776A13.2, DIAPH1, RP11-313C15.2, RP11-583F24.7, RP13-228J13.9, AC005178.1, OR4T1P, RP11-674E16.1, CICP27, RP11-794C22.2,
OR5K4, IL25, AC005730.2, NOL4, SLC20A1P3, PRSS27, RP11-766F14.2, RP11-347C12.3, RP4-799G3.2, OR5C1, ABCD1P3, RP11-704M14.2, RP11-19J5.1, CTSLP8, TMCC1P1, CICP9, RP11-325K19.3, RPL7P49, RPL23AP52, CH17-13I23.1, TMEM82, TSGA13, NEPNP, VDAC1P4, RP11-989E6.13,
KCNH3, RP11-723O4.6, AKAP17BP, RP11-466J24.1, HSPA8P13, FER1L6, AC079395.1, PRAMEF30P, KIFAP3, IGHVII-43-1D, RPL12P31, RP11-528A4.3, KIN, ST13P16, BTF3P15, RP11-566K19.12, MROH2A, IGBP1P4, KPNA7, PAPLN, OR7E99P, OR13Z2P, GKN2, CDRT15P2, RANGRF,
SLC9B1P4, RP11-114H24.2, RP11-23J9.3, CNDP1, KIRREL2, ARF4P2, RPS27P20, SGK2, MAP2K6, SPDYE14, PRPH2, RP11-548K12.8, RNF149, PNLIPP1, EXTL3, OR5D15P, KAAG1, MICE, CTD-2060F24.1, NEK3, TEKT5, OR5H4P, IGHV3OR15-7, RP11-740C1.2, RP11-83M16.4,
NTAN1P3, KCNK1, SLC22A14, RP3-407E4.3, RP11-386I23.1, ZNF157, OR2W2P, TRIM53CP, OOEP, ACTG1P3, XXBAC-B476C20.11, TAS2R38, RP11-92C4.4, BCL10, FAM74A4, CCL23, RP11-293B7.1, APOC4, TRIM51EP, RP11-321E2.7, TMEM132E, FOXO1B, RP11-152C15.1, LGALS9B, RPL9P5,
RP11-640N20.6, MCL1, RP11-709A23.2, OSTCP6, MYL6P1, BCL2L12P1, CTD-2651C21.3, ELF3, CES1P2, VEGFA, UGT1A12P, CDRT15L2, OR13A1, DNLZ, DCDC2B, IGKV2OR2-10, RP11-227H15.7, KCNK5, AMD1P4, RP1-57E3.1, HMGN1P15, KRT19P4, RP11-632K21.6, RP11-542E6.3, KRT18P18,
CYP4F12, TRIB1, YBX1P5, RP11-667F9.1, KRT90P, CTD-2122P11.1, ATXN2L, SVIL2P, RP11-553E24.1, ATF4, IL36A, PDE6A, PNMA6B, GADD45A, CH507-42P11.8, RPL34P18, RPL12P32, RP4-614C10.3, PCSK4, PSMC1P12, RP11-614F17.1, RP11-529A4.12, PRAMEF12, RP11-401G5.1, HEBP2
